MCM N-terminal domain
Homo sapiens, Harmonizome dataset InterPro Predicted Protein Domain Annotations

Link: https://www.ebi.ac.uk/interpro/entry/IPR027925
Set type: protein domain
Association: protein-protein domain associations by sequence similarity to domain signatures
Measurement: association by computational motif search

Genes (7):
MCM2, MCM3, MCM4, MCM5, MCM6, MCM7, MCM8
